Organism: Mus musculus
Source: Rat Genome Database disease ontology annotations
Evidence codes: IAGP association of genotype and phenotype; ISO sequence orthology

Genes annotated directly (1):
- Gdf5 (growth differentiation factor 5): IAGP from MouseDO; ISO from CTD; ISO from OMIM; 4 more

Disease: brachydactyly type C
A brachydactyly characterized by rachymesophalangy of the index, middle and little fingers, hyperphalangy of the index and middle finger, and shortening of the 1st metacarpal that has material basis in heterozygous mutation in the GDF5 gene on chromosome 20q11.
Identifier: DOID:0110970
Synonyms: BDC; brachydactyly, Haws type
Parent terms: is a brachydactyly; is a autosomal dominant disease
